Set: PMC6547541-13059 2019 1713 MOESM2 ESM.xlsx-PageRank DN-Unnamed 26
Species: Homo sapiens
Database: Enrichr library Rummagene signatures
Study: PMC6547541
Set type: gene sets mined from supplementary tables of open-access papers
Resource: https://rummagene.com/

Labelled down (261):
CAMTA1, CCNE1, CCNH, CDC6, CDK9, CEBPA, CHD8, CILK1, CRTC2, CTH, CTNNBIP1, DAPK3, DDX11, DDX11L8, DDX12P, DNAJC2, DNM2, E2F1, EBF1, EGFR, EIF2AK3, EIF2AK4, EIF4G1, ELAVL1, ELP1,
EP300, ERCC3, ERF, ERP29, ESR1, ETS1, EXOSC5, F2, F2RL1, FABP4, FBXW11, FGF10, FLII, FZD5, G6PC1, GMEB2, GPRC5C, GREM2, GTF3C1, H1-2, HCFC1, HES6, HIF1A, HINT1, HIRA,
HMG20B, HMGA1, HMGXB3, HNRNPAB, HNRNPR, HNRNPUL1, HSF1, IGF2, ILK, IRAK1, IRF5, ITGA6, JUN, KAT5, KDM2A, KDM5C, KDM6A, KHSRP, KLF6, LEFTY1, LEPR, LGR4, LMNA, LTF, MAF1,
MAN2B1, MAP2K3, MAP3K5, MAVS, MECP2, MED1, MED12, MEGF8, MET, MICAL2, MIF4GD, MKKS, MKNK1, MNAT1, MNDA, MNT, MNX1, MORF4L1, MRTFA, MTA1, MTA2, MYBBP1A, MYBL2, NAA60, NCOA2,
NEDD4L, NFE2L3, NFIA, NFKB2, NFKBIB, NFXL1, NFYC, NOP2, NOS1, NPAS2, NPNT, NR2F2, NR2F6, NR5A2, NSD3, NUP85, ONECUT1, ORC1, OTUD7B, OTX1, OVOL1, PARP10, PATZ1, PAWR, PBX1,
PCK1, PDPK1, PDPK2P, PIM1, PINK1, PIWIL2, PLA2G1B, PNRC1, POFUT1, POLD1, POLDIP3, POLR2H, POU2AF1, PRDM16, PRKCSH, PRKD2, PRKDC, PROX1, PRR13, PSMB10, PTGES2, PTK2B, PTPN22, PYHIN1, RAB27A,
RAF1, RALY, RB1CC1, RBM14, RBM14-RBM4, RBM15B, RBM39, RBPJ, RBX1, REL, RGS2, RNF25, RNF41, RNH1, RPL39, RPL7, RPL9, RPS2, RPS6KB2, RUVBL2, S1PR1, SAMHD1, SATB1, SAV1, SCAP,
SCRT1, SCRT2, SCYL1, SEC16B, SETD1B, SF3B4, SFPQ, SIRT6, SIRT7, SIX3, SLC9A1, SMAD1, SMAD6, SMARCA2, SMARCB1, SMARCD1, SMARCD3, SMG5, SMO, SNAPC5, SNRNP70, SOX8, SPRED2, SRPK1, SRSF9,
SSB, STAT1, STRAP, SUB1, SUPT5H, TAF11, TAF6, TARBP2, TARS2, TBL1X, TBL1Y, TCEA3, TCF19, TCF3, TCF7L1, TET2, TFAM, TFE3, TGIF2, THRAP3, TICAM1, TIPARP, TNFRSF1B, TNFSF13, TNIP2,
TOP1, TP53INP1, TRADD, TRAF7, TRIB2, TRIM24, TRIM38, TRIM62, TRIM8, TSKU, TSPAN8, U2AF2, UBXN2A, USP16, USP21, VARS2, VTN, WDR5, WWC1, XRCC6, YAP1, ZBTB16, ZBTB7A, ZFHX3, ZFP36,
ZMIZ2, ZNF362, ZNF420, ZNF513, ZNF524, ZNF592, ZNF655, ZNF664, ZNF704, ZNF710, ZNF768
